negative regulation of transcription of nucleolar large rRNA by RNA polymerase I (GO:1901837)
Mus musculus, miEAA, GO Annotations indirect mature

microRNAs (2):
mmu-miR-15b-5p mmu-miR-15a-5p
